Compound: BABIM
Species: Homo sapiens
Database: Probes & Drugs

Targets (9):
- F10 (coagulation factor X): biochemical pActivity 5.35
- PLAU (plasminogen activator, urokinase): biochemical pActivity 5.63
- TPSAB1 (tryptase alpha/beta 1): biochemical pActivity 7.07; cellular pActivity 6.85
- TPSB2 (tryptase beta 2): biochemical pActivity 6.95
- F2 (coagulation factor II, thrombin): biochemical pActivity 4.51
- PRSS1 (serine protease 1): biochemical pActivity 5.89
- PRSS3 (serine protease 3): biochemical pActivity 5.36
- PLG (plasminogen): biochemical pActivity 5.08
- PRSS2 (serine protease 2): biochemical pActivity 5.36
